# negative regulation of protein kinase activity by regulation of protein phosphorylation

Organism: Mus musculus
Source: Gene Ontology annotations
Aspect: biological process
Evidence codes: IDA direct assay; IGI genetic interaction; IMP mutant phenotype; ISO sequence orthology; ISS sequence or structural similarity

The stopping, prevention, or reduction in frequency, rate or extent of protein kinase activity as a result of regulating the phosphorylation status of that protein kinase.

Genes annotated directly (10):
- Adarb1 (adenosine deaminase, RNA-specific, B1): involved in, ISS; ISO
- Mfsd8 (major facilitator superfamily domain containing 8): acts upstream of or within, IMP (occurs in cerebellar granule cell precursor; happens during response to starvation) PMID:30301600
- Pten (phosphatase and tensin homolog): acts upstream of or within, IGI with Errfi1 PMID:20418913
- Npm1 (nucleophosmin 1): involved in, ISO
- Coro1c (coronin, actin binding protein 1C): involved in, ISO
- Cdk5rap3 (CDK5 regulatory subunit associated protein 3): involved in, ISS; ISO
- Adar (adenosine deaminase, RNA-specific): involved in, ISO
- Garem1 (GRB2 associated regulator of MAPK1 subtype 1): acts upstream of or within, ISS PMID:36084556
- Dusp10 (dual specificity phosphatase 10): acts upstream of or within, IDA (occurs in brown preadipocyte) PMID:23977283
- Errfi1 (ERBB receptor feedback inhibitor 1): acts upstream of or within, IGI with Pten PMID:20418913

Identifier: GO:0044387
Parent terms: is a negative regulation of protein kinase activity
